HYDROXYFASUDIL
Homo sapiens, DSigDB

Evidence: ChEMBL activity

Targets (1):
- PRKX (protein kinase cAMP-dependent X-linked catalytic subunit)
